GeneRIF Biological Term Annotations
Organism: Homo sapiens
Source: Harmonizome
Statements describing functions of genes distilled from biomedical publications

aea: CNR1, FAAH, MAPK1, MAPK14
abcg1specific: ABCG1, GPS2, NR1H2, NR1H3
t2dn: FRMD3, PPARG
ps1derived: APH1A, NCSTN, PSEN1, PSENEN
decide: CDK2, ETV6, TP73
sdhdmutation: SDHB, SDHD
pspc: C4BPA, C4BPB, CFH, CXCL8, SFTPC, VTN
maged3: MAGED1, TRO
cdkn2ab: CDKAL1, CDKN2A, CDKN2B, CDKN2B-AS1, IGF2BP2, TCF7L2
rick: CARD6, NFKB1, NOD1, NOD2, RIPK2
il2alpha: IL2RA, IL2RB
numas: MAPRE1, NUMA1, PRC1
onconeuronal: CDR2, EGLN2
gae: GGA1, JUN
alphasyninduced: SNCA, TOMM40
b7dependent: CD80, CD86, CTLA4
nonenhancing: IDH1, VEGFA
dihydroxy: PDIA3, VDR
eos: PIN1, SLC3A2
biol: EXPH5, PSEN1, SYTL1
irect: ESR1, SMYD2
portrays: CLDN5, SERPINF1, WASL
a3ip: ATXN3, NEWENTRY
cccdna: APOBEC3G, UNG
mapkcyclin: CCND1, CDKN1A
antigeninteracting: CHEK1, PCNA
brel: NFKB2, PIGR, REL
tnfresponsive: CERT1, SOD2
abruptly: CDKN1A, ICAM1, SREBF2
pabpbinding: EIF4A1, EIF4G1
